Gene set: DKMG
Species: Homo sapiens
Database: Harmonizome dataset CCLE Cell Line Gene CNV Profiles
Set type: cell line
Association: gene-cell line associations by copy number variation of gene across cell lines
Measurement: copy number variation by microarray

High copy number (105):
- SLC35E3 (solute carrier family 35 member E3)
- HPVC1
- MDM2 (MDM2 proto-oncogene)
- NUP107 (nucleoporin 107)
- CPM (carboxypeptidase M)
- RASGEF1A (RasGEF domain family member 1A)
- SEC61G (SEC61 translocon subunit gamma)
- EGFR (epidermal growth factor receptor)
- TFG (trafficking from ER to golgi regulator)
- ADGRG7 (adhesion G protein-coupled receptor G7)
- HNRNPA3P1 (heterogeneous nuclear ribonucleoprotein A3 pseudogene 1)
- ZNF32-AS3 (ZNF32 antisense RNA 3)
- ZNF32-AS1 (ZNF32 antisense RNA 1)
- ZNF32-AS2 (ZNF32 antisense RNA 2)
- ZNF32 (zinc finger protein 32)
- ZNF485 (zinc finger protein 485)
- ZNF22 (zinc finger protein 22)
- RASSF4 (Ras association domain family member 4)
- DEPP1 (DEPP autophagy regulator 1)
- ZNF22-AS1 (ZNF22 antisense RNA 1)
- ZNF487 (zinc finger protein 487)
- LINC00841 (long independently transcribed non-coding RNA 841)
- LINC00840 (long independently transcribed non-coding RNA 840)
- LINC00619 (long independently transcribed non-coding RNA 619)
- ZNF239 (zinc finger protein 239)
- RSU1P2 (Ras suppressor protein 1 pseudogene 2)
- EGFR-AS1 (EGFR antisense RNA 1)
- FXYD4 (FXYD domain containing ion transport regulator 4)
- HNRNPF (heterogeneous nuclear ribonucleoprotein F)
- EYS (EGF-like photoreceptor maintenance factor)
- ZNF33B (zinc finger protein 33B)
- FLJ20518
- ANXA1 (annexin A1)
- XRCC2 (X-ray repair cross complementing 2)
- PRKAG2-AS1 (PRKAG2 antisense RNA 1)
- PRKAG2 (protein kinase AMP-activated non-catalytic subunit gamma 2)
- INSIG1 (insulin induced gene 1)
- PAXIP1-AS2 (PAXIP1 antisense RNA 2)
- PAXIP1-DT (PAXIP1 divergent transcript)
- PAXIP1 (PAX interacting protein 1)
- HTR5A-AS1 (HTR5A antisense RNA 1)
- HTR5A (5-hydroxytryptamine receptor 5A)
- CNPY1 (canopy FGF signaling regulator 1)
- EN2 (engrailed homeobox 2)
- ACTR3B (actin related protein 3B)
- SHH (sonic hedgehog signaling molecule)
- LINC01003 (long independently transcribed non-coding RNA 1003)
- FABP5P3 (fatty acid binding protein 5 pseudogene 3)
- RNF32 (ring finger protein 32)
- RNF32-DT (RNF32 divergent transcript)
- LOC285889 (uncharacterized LOC285889)
- LINC00244 (long independently transcribed non-coding RNA 244)
- MNX1-AS1 (MNX1 antisense RNA 1)
- MNX1 (motor neuron and pancreas homeobox 1)
- LMBR1 (limb development membrane protein 1)
- NOM1 (nucleolar protein with MIF4G domain 1)
- GALNT11 (polypeptide N-acetylgalactosaminyltransferase 11)
- GALNTL5 (polypeptide N-acetylgalactosaminyltransferase like 5)
- MIR595 (microRNA 595)
- MIR153-2 (microRNA 153-2)
- LOC100506585
- UBE3C (ubiquitin protein ligase E3C)
- DNAJB6 (DnaJ heat shock protein family (Hsp40) member B6)
- DIS3L2 (DIS3 like 3'-5' exoribonuclease 2)
- ARHGEF34P (Rho guanine nucleotide exchange factor 34, pseudogene)
- OR2A7 (olfactory receptor family 2 subfamily A member 7)
- ZNF33A (zinc finger protein 33A)
- ESYT2 (extended synaptotagmin 2)
- MIR5707 (microRNA 5707)
- NCAPG2 (non-SMC condensin II complex subunit G2)
- LINC00689 (long independently transcribed non-coding RNA 689)
- ZNF25 (zinc finger protein 25)
- FAM225A (family with sequence similarity 225 member A)
- FAM225B (family with sequence similarity 225 member B)
- KMT2C (lysine methyltransferase 2C)
- VIPR2 (vasoactive intestinal peptide receptor 2)
- DPP6 (dipeptidyl peptidase like 6)
- RYR2 (ryanodine receptor 2)
- MORN5 (MORN repeat containing 5)
- DYNC2I1 (dynein 2 intermediate chain 1)
- NDUFA8 (NADH:ubiquinone oxidoreductase subunit A8)
- SLC71A2 (solute carrier family 71 member 2)
- ASTN2 (astrotactin 2)
- FAM120A (family with sequence similarity 120 member A)
- ZNF33BP1 (zinc finger protein 33B pseudogene 1)
- ZNF248 (zinc finger protein 248)
- LINC00424 (long independently transcribed non-coding RNA 424)
- RNU6-67P (RNA, U6 small nuclear 67, pseudogene)
- FGF9 (fibroblast growth factor 9)
- TPTE2P1 (TPTE2 pseudogene 1)
- CFH (complement factor H)
- CPNE4 (copine 4)
- SACS (sacsin molecular chaperone)
- SGCG (sarcoglycan gamma)
- BASP1P1 (BASP1 pseudogene 1)
- CPAP (centrosome assembly and centriole elongation protein)
- LINC00327 (long independently transcribed non-coding RNA 327)
- PHF2 (PHD finger protein 2)
- TNFRSF19 (TNF receptor superfamily member 19)
- RNF17 (ring finger protein 17)
- SLC25A37 (solute carrier family 25 member 37)
- GOLGA8DP (golgin A8 family member D, pseudogene)
- TWIST1 (twist family bHLH transcription factor 1)
- GOLGA6L1 (golgin A6 family like 1)
- LOC100129055

Low copy number (1574):
XYLT1, MED23, PLEKHM1, CYP24A1, LOC730183, SNORA30, FBRS, ZNF629, SRCAP, LOC100862671, ZNF785, ZNF764, ZNF688, ZNF689, TBC1D10B, DCTPP1, SEPTIN1, MYL11, ZNF771, SEPHS2, CD2BP2, MIR4518, ZNF48, ZNF747, PHKG2,
RNF40, CFAP119, CLEC19A, TMC7, ITPRIPL2, COQ7, SYT17, ARL6IP1, CHP2, SHISAL1, PRR14, HS3ST2, BRIP1, LOC613037, CD19, NFATC2IP, CORO1A, MIR4517, RABEP2, SPNS1, LAT, SH2B1, LOC100289092, ATP2A1, GDPD3,
MAPK3, ATXN2L, TUFM, TLCD3B, MIR4721, FIMP1, ALDOA, C16orf54, KIF22, MAZ, PRRT2, ZG16, YPEL3, TBX6, PPP4C, CDIPTOSP, CDIPT, PAGR1, MVP, QPRT, SEZ6L2, SPN, ASPHD1, KCTD13, TMEM219,
MIR4718, DCUN1D3, LYRM1, LOC81691, ANKS4B, ZP2, LDAF1, ABCA15P, CRYM, ACSM3, THUMPD1, ERI2, HIRIP3, MIR193B, MIR365A, BFAR, MRTFB, ERCC4, MIR484, PLA2G10, MIR3180-4, RRN3, UMOD, PDILT, MPV17L,
MARF1, PHOSPHO1, FLJ40194, ZNF768, ITGAL, IGF2BP1, GNGT2, ABI3, ACSM1, CCP110, GDE1, VPS35L, TMC5, RPS15A, SMG1, TBX2, NACA2, TBX4, LINC02875, LITAF, BCAR4, RSL1D1, TNFRSF17, CEP20, DEXI,
NUBP1, TVP23A, ATF7IP2, GSPT1, RMI2, ZKSCAN2, LOC554206, LCMT1-AS2, TNRC6A, CHCT1, APPBP2, P2RY14, GPR87, P2RY13, LCMT1, AADACP1, IGSF10, AADACL2, IL21R-AS1, KDM8, CA4, SCARNA20, WFDC21P, USP32, LOC653653,
COG7, GGA2, EARS2, PALB2, UBFD1, DCTN5, PLK1, ERN2, C16orf82, RBBP6, GP2, FLJ21408, NSMCE1, ADAMTS2, HNMT, MOSMO, UQCRC2, VWA3A, RRN3P1, RRN3P2, SMG1P5, SLC7A5P1, NTAN1, B4GALNT2, ZC3H7A,
HAPSTR1, TNP2, PRM1, PRM3, PRM2, SOCS1, EMP2, GPLD1, ARHGAP17, AQP8, SLC5A11, ACSM5, P2RY12, MIR5186, SUCNR1, IL21R, KNOP1, GPRC5B, IFNA16, USP31, SCNN1G, NDUFAB1, CACNG3, SULT1A2, SGF29,
NUPR1, SBK1, IL27, CLN3, APOBR, GTF3C1, ZNF429, PDZD9, IGSF6, ABCC6P2, DNAH3, PARN, ATP8B5P, TMEM114, METTL22, TMEM186, SPATA31F2P, DNAJB5, FANCG, ATOSB, VCP, STOML2, PHF24, PIGO, SPATA31G1,
SPATA31F1, CCL21, CCL19, CCL27, IL11RA, CNTFR-AS1, CDR2, NOMO2, NPIPB5, SMG1P1, RRN3P3, CIITA, CLEC16A, POTEM, PPM1D, MED12L, DNAJC24, RPP25L, SIGMAR1, SCNN1B, MBNL1-AS1, XPO6, PFKFB3, METTL9, ZNF462,
CPPED1, DOC2A, INO80E, EEF2K, ACSM2A, TXNDC11, GALT, UNC13B, ENHO, DNAI1, FAM219A, POLR3E, RPGRIP1, RAB2B, TOX4, METTL3, SNORD8, OR5AU1, TMEM253, SUPT16H, OR10G3, SNORD9, LINC00641, SALL2, TEKT5,
MIR4707, RBM23, C14orf93, HAUS4, PRMT5, AJUBA, PSMB5, CDH24, CEBPE, PSMB11, SLC7A7, MMP14, MRPL52, OXA1L, BCL2L2, PPP1R3E, HOMEZ, PABPN1, BCL2L2-PABPN1, MIR208A, MYH7, MIR208B, SLC22A17, IL25, CMTM5,
EFS, MYH6, NGDN, CRELD2, ALOX5AP, TAOK2, DLG5-AS1, RPS24, POLR3A, SNN, ZNF652, IFNA17, PMM2, DAD1, DNAJA3, HMOX2, VASN, COMTD1, VDAC2, SAMD8, SLC7A8, ZNF219, RNASE7, RNASE8, ARHGEF40,
SLC39A2, HNRNPC, TPPP2, NDRG2, REM2, CORO7, ZSCAN10, TNFRSF12A, HCFC1R1, CLDN9, CLDN6, MMP25, NAGPA-AS1, NAGPA, LOC100128770, BICDL2, THOC6, PAQR4, PKMYT1, KREMEN2, FLYWCH1, GREP1, ALG1, EEF2KMT, C16orf89,
ACIN1, SEC14L5, DCTN3, ARID3C, IQCK, CFL2, EAPP, EGR2, ADO, RNASE2, IGBP1P1, SPTSSA, OR4M1, ACSM2B, ZNF213, ZNF205-AS1, ZNF205, MBIP, LINC00856, OR4K1, SUPV3L1, SRGN, VPS26A, PBLD, HNRNPH3,
BMERB1, SNORD98, CCAR1, AP1G2, PTCSC3, ZFHX2, THTPA, JPH4, DHRS2, TACR2, HERC4, SIRT1, DNAJC12, ATOH7, USP7, DDX21, ABCC6P1, KIFBP, DDX50, MRPS16, DNAJC9, PLA2G12B, OIT3, P4HA1, ECD,
NUDT13, FAM149B1, IFNA5, MYOZ1, OR11H2, PPP2R3C, INSM2, PSMA6, NFKBIA, DUSP13B, DNAAF8, SMIM22, SEPTIN12, ZNF500, NMRAL1, CDIP1, C16orf96, UBN1, ROGDI, DHRS4-AS1, THADA, RNASE1, RNASE6, METTL17, DNAJC9-AS1,
EDDM3B, CORO7-PAM16, GLIS2, PAM16, IL32, OR4K2, LOC100507501, TFAP4, NEUROG3, FAM241B, IL4R, EDDM3A, ZSWIM8-AS1, NDST2, ZNF503-AS1, OR4K14, PIP4P1, APEX1, KLHL33, OSGEP, RNASE10, PNP, OR4K17, OR11H4, OR4N5,
SNORD126, TTC5, RPPH1, CCNB1IP1, OR4K15, TEP1, OR11H6, RNASE12, OR4K13, OR11G2, SLC15A5, NRBF2, BRMS1L, MIR4473, ANXA2P3, KLHL9, OGDHL, C10orf53, SNX6, NKX2-8, NKX2-1, SFTA3, OR1F2P, ZNF200, OR1F1,
TIGD7, ZNF263, ZNF75A, LINC00921, ABAT, DNA2, SLC25A16, RFPL4A, PPIF, TET1, HK1, RNASE3, MIR4676, IFNA14, SYNPO2L, MSS51, USP54, PLAU, C10orf55, NUDT16L1, DUSP29, MGRN1, ANKS3, UBALD1, CNTFR,
ZNF503-AS2, ZNF503, AGAP5, CHD8, FAM177A1, CFAP70, ABHD4, OR10G2, OR4E2, LRP10, C14orf119, IFNA6, IFNA2, OR6S1, IFNA13, TYSND1, SAR1A, CAMK2G, POFUT4, CHCHD1, ZSWIM8, OR4Q3, RNASE9, RNASE11, SULT1A1,
AADAC, DHRS4L1, NDUFB8, HIF1AN, WNT8B, SLF2, KAZALD1, TWNK, MRPL43, SFXN3, MIR608, PDZD7, LZTS2, SEMA4G, SEC31B, RALGAPA1, BNC2, SEC23A, GEMIN2, RIPK3, PNN, BCAR1, CFAP58, SLC25A21-AS1, NPFFR1,
MIR4482, GSTO1, MIR609, MIR936, COL17A1, SFR1, SLK, KATNIP, PAX9, DLG5, MEFV, OR2C1, MTRNR2L4, ZNF174, ZSCAN32, IFT38, C16orf90, PRORP, FAM170B, MACROH2A2, TMEM273, NLRC3, PGBD3, DRGX, SLC18A3,
MIR4294, OR4K5, VSTM4, C10orf71, RPL13AP5, LRRC18, MAPK8, PLAC9, TMEM254, MIR3941, PLEKHA1, ARMS2, NSMCE4A, ARHGAP5-AS1, ATE1, KCNIP2-AS1, KCNIP2, HPS6, MIR3158-1, MIR3158-2, OGA, FGF8, NPM3, POLL, FBXW4,
DPCD, MYPN, LBX1-AS1, LBX1, TLX1NB, TLX1, DNAJB12, DDIT4, SNX29P1, MCU, SPMIP5, PNLIP, PNLIPRP1, PNLIPRP2, PNLIPRP3, CCDC172, VAX1, MIR3663, SLX4, AIFM2, G2E3, ABCC6, ADCY9, SNORA12, CHUK,
BLOC1S2, CWF19L1, OLMALINC, SCD, MBL1P, SEC24C, GLUD1P3, BMS1P4, GPR33, RNASE2CP, PPA1, EMX2, EMX2OS, MIR3667HG, FAM204A, NANOS1, PRLHR, TIAL1, NRL, CPNE6, BAG3, INPP5F, MIR4682, MCMBP, CFAP43,
FITM1, DCAF11, EMC9, PSME2, PSME1, PCK2, ABCC1, SGPL1, PCBD1, UNC5B-AS1, NAA60, ZNF597, SLC29A3, TRAPPC6B, ADCY4, LTB4R, CIDEB, LTB4R2, MIA2, LOC100288846, CLEC14A, SSTR1, PRF1, NODAL, EIF4EBP2,
STN1, SFTPA2, FAM170B-AS1, ERCC6, INA, PCGF6, PDZD8, SNORA19, RUFY2, ADRA2A, RPL13AP6, MIR4503, MIR4680, BBIP1, PDCD4-AS1, BTBD16, SMNDC1, MIR624, ADD3-AS1, LOC100506071, STRN3, ERLIN1, CUTC, NKX2-3, SLC25A28,
ADD3, GPAM, MICU1, BTRC, ANXA7, ANAPC16, PPP3CB, VSIR, DYDC2, DYDC1, MIR2110, TDRD1, ENO4, HSPA12A, ADRB1, MIR4483, PLEKHS1, DCLRE1A, NHLRC2, CASP7, REEP3, GLYR1, AP3M1, RNASE13, EGLN3,
SRL, PKD2L1, ANG, RNASE4, ZDHHC6, SNX29P2, AFDN-DT, LOC642361, DTD2, AFDN, PARP2, ENTPD7, COX15, PRDX3, NT5C2, RAB11FIP2, CARMIL3, PIPSL, SEC23IP, SLC35G1, RNF31, CHMP4A, NEDD8, NEDD8-MDP1, REC8,
TM9SF1, IPO4, GMPR2, TSSK4, MDP1, TINF2, IRF9, EIF3A, TACC2, NOP9, SRP54, LDC1P, CALHM3, NEURL1, PALD1, TAF5, SEPTIN9, MIR1307, ATP5MK, GOT1, CNNM1, DMBT1L1, C10orf88, FAM24A, FAM24B,
LOC399815, ZMIZ1-AS1, RPEL1, WDFY4, SCFD1, MIR1287, MIR4685, HPS1, R3HCC1L, CPN1, COCH, MBNL1, MARK2P9, MARCHF5, XPNPEP1, SMC3, SH3PXD2A-AS1, NOLC1, PPRC1, LDB1, DUSP5, ELOVL3, PITX3, BAZ1A, DNMBP-AS1,
MIR146B, CYP2C8, PDCD4, FRA10AC1, PLCE1-AS1, PSAP, PRXL2A, TRUB1, IFNA22P, FHIP2A, HABP2, SHTN1, KCNK18, PPL, MIR5586, FOXA1, VWA2, LOC606724, SLX1A-SULT1A3, SLX1A, SLX1B, LOC388242, BOLA2, LOC613038, SULT1A4,
SULT1A3, BOLA2B, SLX1B-SULT1A4, VCL, CYP26A1, HHEX, TBC1D12, CYP26C1, CEP55, SHOC2, CHST3, TCP10L3, HGC6.3, TSPAN15, AP4S1, IFNA8, HEATR5A, HECTD1, IFNA1, OR4L1, SFXN4, MIR4681, AS3MT, CYP17A1, DENND10,
CACUL1, ACTR1A, SFTPD, PAX2, RABGGTA, TGM1, TNKS2, NUDT9P1, PPP1R3C, FGFBP3, BTAF1, CPEB3, IKZF5, PSTK, TMEM26, TBATA, DHRS1, FBXO33, RTKN2, COL4A2, C10orf120, CUZD1, FAM24B-CUZD1, WDR11, HKDC1,
NOC3L, PYROXD2, MIR31, PCGF5, TSPAN14, ARHGAP5, ARMH3, NFKB2, PSD, FBXL15, ABCC2, C10orf95-AS1, C10orf95, CUEDC2, SLC68A1, JMJD1C-AS1, NUTM2A, LINC01551, FOXG1, KIF25, ASCC1, SPOCK2, KAT6B, GFRA1, CARHSP1,
NRAP, SMG1P2, SLC18A2, HELLS, EXOC6, MIR4474, RPP30, ANKRD1, ACSL5, NDC80, LCOR, ACSM6, DHRS4, PRKD1, ENTPD1, CC2D2B, IFNE, BLNK, MIR4307, BORCS7-ASMT, BORCS7, CNNM2, SUFU, HECTD2, LGI1,
WDR11-DT, TTLL2, BUB3, HMX2, CABCOCO1, MRLN, EPHB1, LINC00857, CDK1, UBTD1, ANKRD2, C10orf62, CRTAC1, MARVELD1, GOLGA7B, ZCCHC24, ZNF511, TUBGCP2, SPRN, CALY, MIR3944, FUOM, PRAP1, ECHS1, DNMBP,
MIR4295, STOX1, MIR378C, LINC01553, TECTB, METTL4, TEX36-AS1, HS3ST4, CYP2C19, MIR1296, FAM133CP, CISD1, MIR491, DNASE1, FRAT1, FRAT2, MYT1L, GRIN2A, PRKCB, CBX3P2, TCTN3, ZWINT, OPALIN, CCNJ, TMEM132D,
ZNF518A, MIR3157, IFIT5, MIR3924, CTSG, GZMH, GZMB, DNTT, ARL3, SFXN2, ABRAXAS2, OAT, CMA1, CBLN3, GPR26, LINC00502, NFATC4, FRMD1, FLJ37035, TEX36, MMP21, LOC283038, EDRF1, LINC01168, NKX6-2,
TENM4, MLLT3, UROS, MIR4484, BCCIP, ZDHHC16, HOGA1, MORN4, EXOSC1, PGAM1, PI4K2A, AVPI1, TMEM254-AS1, ADAM8, GBF1, SCART1, CYP2C9, FLJ37201, LINC00865, KIF20B, NOMO1, LINC02870, PWWP2B, CYP2C18, MIR346,
LINC01164, BNIP3, PPP2R2D, NPIPA1, TFAM, RBP4, SLIT1-AS1, ST3GAL1, FFAR4, WAPL, SORBS1, ACADSB, HTR7, C10orf105, MIR107, SLC16A12, MMS19, TM9SF3, NKX1-2, FAM53B, EEF1AKMT2, TRIM8, HECTD2-AS1, ZRANB1, CHST15,
KHNYN, SDR39U1, MIR4296, MTIF3, HMX3, NYNRIN, GTF3A, CCDC186, MIR4643, RASL11A, SNORD102, SNORA27, RPL21, PDE6C, ADGRA1, LRRC27, OR4N2, FAM245A, MIPOL1, GSTO2, FGFR2, MTRNR2L5, UNC5B, DKK1, DHX32,
PHYHIPL, SFRP5, ZFYVE27, MAT1A, ARHGAP19, LINC00645, PANK1, MBL2, TMEM72, AFAP1L2, UBE2D1, IPMK, NUTM2D, TRAP1, PDLIM1, ALDH18A1, CDHR1, LRIT2, LRIT1, GHITM, GPR15LG, LINC00858, IFIT1, IFIT1B, PDXDC1,
WBP1L, RHOBTB1, SIM1, USP12, POU3F2, PRKG1-AS1, NMBR, SH2D4B, GJA10, CASP8AP2, SRSF12, PNRC1, PM20D2, GABRR1, LYRM2, TUBB8, MDN1, UNC93A, KIF11, IFIT3, RRP12, A1CF, COL13A1, IDE, NOVA1,
OPN4, VENTX, MIR202, KNDC1, UTF1, CCSER2, ASAH2B, ADAT2, PEX3, FUCA2, LRRC20, RGS10, HYMAI, ALOX5, SF3B5, CPXM2, LINC00639, OTOA, DPYSL4, FAM25A, GLUD1, TBC1D5, NDUFAF4, FBXL4, STX7,
CCNC, PRDM13, FAM13C, GRID1-AS1, PIK3AP1, HEY2, GUCY2GP, HDDC2, LOC643623, PAOX, TCF7L2, MIR4464, RRAGD, C6orf58, VTA1, RNF146, KIAA0408, MTCL3, IFIT2, UBE2J1, RSPO3, ABLIM1, RGR, NPS, TAAR5,
TAAR3P, SNORA33, SNORD101, SNORD100, RPS12, SLC18B1, LINC00326, TAAR6, TAAR8, CLRN3, GDF10, LINC01277, MIR2113, GLIS3, MIR5100, LOC285740, CLVS2, FABP7, SMPDL3A, INSYN2A, LTV1, MCHR2-AS1, COQ3, MCHR2, PNISR,
RNGTT, RNF217-AS1, SLC16A9, SNCG, ADIRF, MMRN2, MMS22L, MANEA, HINT3, TRMT11, TSTD3P, ARID5B, TCF21, LINC01312, VTI1A, LOXL4, VNN2, VNN3P, ADK, RBM20, ECHDC1, ADGRG6, FRMPD2, CENPW, BCLAF1,
MTFR2, FOXI2, TAAR1, TAAR2, HTRA1, MAP3K7, TAAR9, MIR3662, GDF2, MIR4465, LINC01558, ZC2HC1B, STX11, HSF2BP, MKI67, GJA1, TMEM72-AS1, CCDC6, AGAP11, FHL5, UFL1, MIR4679-1, MIR4679-2, MIR3668, USP45,
SERINC1, VNN1, RNF217, BICC1, CREBBP, LOC153910, FANK1, LINC01010, ALDH8A1, MYOF, TMEM244, SLC2A12, HMGA1P7, MIR3692, ANKRD6, NHSL1-AS1, CITED2, CCDC28A, ARHGAP18, LHPP, NUBPL, PLAGL1, CASC2, RAB32, FAXC,
KATNBL1P6, LOC100132735, GPR63, BMPR1A, LOC100288974, POLR1D, SH3PXD2A, SLC35D3, LINC01013, IL22RA2, ATG5, OLIG3, HSF2, MYCT1, FBXO5, MTRF1L, VIP, MIR4678, SMLR1, LOC645434, BCAS3, ZNF488, EPM2A, TMEM132C, PTPRE,
MYB, ABRACL, REPS1, MTRES1, LOC100507462, PLPP4, MIR4466, LRRTM3, FBXO30, DCPH1, RMND1, ZBTB2, LOC100130476, GLRX3, MIR4297, CTAGE7P, JAKMIP3, STK32C, ANXA11, PHACTR2, POPDC3, GSX1, FAS-AS1, FAS, FUT9,
NHEG1, LIN28B-AS1, MINPP1, LOC100272216, PBOV1, TPD52L1, ZNF365, GTF2H2C, GTF2H2C_2, THEMIS, ARG1, C10orf90, PDE7B, BEND3P3, PLCE1, PERP, MIR3145, HEBP2, TMEM242, HIVEP2, NOX3, ECT2L, TBPL1, AKAP12, HECA,
TLL2, AHI1-DT, TFB1M, CLDN20, SERAC1, QRSL1, ARHGAP19-SLIT1, LIPF, ADGB, GTF2H5, USPL1, TNFAIP3, EBF3, C10orf143, ZMIZ1, URAD, CDX2, POPDC1-AS1, ATRNL1, FRG2B, MAS1, PRDM1, STAMBPL1, ANKRD22, ACTA2,
CRYBG1, IL20RA, AKAP6, IYD, CTSLP2, RGS17, ULBP3, LIPN, LIN28B, PDX1, RAET1K, RAET1E, RAET1G, ULBP2, ULBP1, LRP11, HMGB1, BRD7P3, PLN, LIPJ, JMJD1C, ASCC3, LOC100287632, LOC100507557, LDB3,
SLC46A3, SAMD3, POMP, NUP43, VGLL2, NUS1, AHI1, SYNJ2-IT1, LOC100128176, GPR139, HACE1, GUSBP3, LOC729603, LIPM, INPP5A, MRPL18, PNLDC1, TCP1, SNORA29, SNORA20, RAET1L, RTN4IP1, AIRN, RFX6, BEND3,
PAN3-AS1, PEX7, ACAT2, LOC100129518, ING1, ARFGEF3, MTUS2-AS1, PPIL4, CNKSR3, RAET1E-AS1, LINC00544, UBL3, LINC00297, AKAP7, LINC00426, HS3ST5, ASF1A, GRK5, GRM1, TIAM2, AIG1, DYNLT1, RSPH4A, TSPYL4, STXBP5,
LPAL2, RFPL4B, ITGB1, SEC63, BACH2, NAXD, TCERG1L, SNX9, GPRC6A, KPNA5, FAM162B, ZUP1, FAM229B, CCN6, TUBE1, MIR3918, WTAP, NHSL1, AMD1, GTF3C6, SLC60A2, KATNA1, RPF2, ZC3H12D, SUMO4,
GINM1, COL10A1, NT5DC1, PCMT1, GPR6, HBS1L, PRECSIT, ANKRD10, TRAF3IP2-AS1, TRAF3IP2, MIR548B, MCM9, L3MBTL3, DDO, SLC22A16, SYTL3, CALHM6, CALHM5, IGF2R, CCDC170, LAMA4, LOC285762, SYNJ2, SLCO3A1, TMEM181,
SORCS1, RWDD1, ATP5F1EP2, SLC22A3, ZBTB24, CD164, SMPD2, MICAL1, PPIL6, SLC22A1, NR2E1, OSTM1, MIR548Q, CARS2, COL4A2-AS1, STXBP6, OSTCP1, PDSS2, CSTF2T, ARL17A, NSFP1, SCAF8, GSTM2P1, TAB2, SLC16A10,
KLHL32, TPI1P3, IFNA4, TEX29, PLG, IFNGR1, RNLS, REV3L, LINC00838, TBC1D32, CDC40, CREM, PAN3, TSPYL1, CFAP46, CALHM4, GOPC, DCBLD1, FRK, EZR, SHPRH, OPRM1, SLC22A2, MARCKS, MROCKI,
CCDC162P, HDAC2, SESN1, CEP57L1, SNX3, POPDC1, FAM184A, LPP, LOC439994, PAPSS2, RBP3, TAGAP, EPB41L2, SHISA2, SOD2, AGPAT4-IT1, ZEB1-AS1, MAP3K5, CDK19, LOC100422737, ARHGAP12, CUL2, MAP3K4, GABRR2
